Organism: Homo sapiens
Source: Harmonizome dataset CCLE Cell Line Gene CNV Profiles
Set type: cell line
Association: gene-cell line associations by copy number variation of gene across cell lines
Measurement: copy number variation by microarray

High copy number (71):
CLINT1 SLC12A2 THBS1 ASB14 FSIP1 APPL1 PARD3B MSRB3 DNAH12 MST1R MON1A UBA7 CAMKV TRAIP ADAMTSL1 PTX4 LOC441455 PRXL2C KLHL17 PLEKHN1 HES4 PERM1 ISG15 MGC27345 ELFN2
NOC2L USP7 FAM81A SAMD11 TTLL1 PACSIN2 AGRN CCDC186 SLC12A2-DT H2BW2 TM4SF20 RAF1 H2BW1 LIMS2 MYO7B GPR17 SFT2D3 KLRC2 RABL6 CCDC183 TMEM141 CCDC183-AS1 NTS WDR33 DRAM1
ATP2B1-AS1 ALX1 WASHC3 NUP37 SPIC UTP20 ARL1 IGF1 LINC00485 ASCL1 MYBPC1 SYCP3 CHPT1 RLIG1 RASSF9 PMCH POC1B-GALNT4 GALNT4 C12orf42 ATP2B1 ZC3H11D

Low copy number (448):
SPIN2B, SYTL4, GRAP2, EFCC1, FNDC9, CYFIP2, ZNF630, SSX6P, HHAT, OSTC, EXOC3L1, FBXL8, MATCAP1, NOL3, HSF4, E2F4, ELMO3, TMEM208, FBXL9P, MIR328, SLC9A5, FHOD1, PLEKHG4, CIAO2B, NAE1,
TERB1, CES4A, DYNC1LI2, TPPP3, CA7, RRAD, PDP2, CDH16, KCTD19, LRRC36, HSD11B2, AGRP, ZDHHC1, RIPOR1, GOT2, SLC38A7, GAR1, RRH, PITX2, ENPEP, LOC647859, GTF2H2, CFI, ARHGAP22, CARMIL2,
JADE1, CES3, SETD6, NDRG4, SNORA50A, SNORA46, PSMA1, LINC00920, CDH5, BEAN1, LEF1-AS1, ETNPPL, RPL34, HSPA4L, PLK4, INTU, SLC25A31, MFSD8, ABHD18, TK2, TRADD, B3GNT9, PHAF1, CBFB, ATP6V0D1,
GINS3, SMIM43, PP12613, ANXA5, LRIT3, ANKRD50, MIR138-2, HS3ST6, LINC00254, NETO2, DNAJA2, PRSS54, MIR2054, FAT4, MT4, MT3, BBS2, MT1L, MT1A, MT1E, MT1M, MT2A, MT1DP, MT1JP, MT1B,
MT1F, MT1IP, MT1X, MT1H, MT1G, CTCF, GUSBP9, CMTM3, CMTM2, CKLF-CMTM1, CKLF, CMTM4, CMTM1, CES2, SGMS2, CYP2U1, NAIP, MIR1243, AP1AR, FAM241A, TIFA, ARHGAP24, MIR577, UGT8, SLC12A3,
HERPUD1, ARL2BP, CCL22, PSME3IP1, RSPRY1, EXOSC9, CCNA2, COQ9, DOK4, POLR2C, CCDC102A, ADGRG5, ADGRG1, CIAPIN1, CCL17, SEC24B-AS1, KATNB1, HADH, PLA2G12A, CASP6, MYLK3, ORC6, VPS35, HDIP1, PHKB,
NKX6-1, PGRMC2, ZNF319, USB1, MMP15, CSNK2A2, CFAP20, CFAP263, WDFY3-AS2, MIR1973, CISD2, MIR3935, AMFR, NUDT21, OGFOD1, GNAO1-AS1, LOC283856, GNAO1, ARSJ, APOOP5, CENPE, AIMP1, NPNT, LINC01216, NEUROG2,
MIR367, MIR302C, MIR302B, MIR302D, MIR302A, LARP7, IL2, BBS12, BBS7, CETN4P, IL21, SPRY1, FGF2, NUDT6, LINC01091, LINC01061, N4BP1, PPP3CA-DT, CAPNS2, HERC6, PIGY, HERC5, PYURF, SPP1, NAP1L5,
FAM13A-AS1, ADGRG3, CX3CL1, DRC7, GPT2, NDST3, SNHG8, SNORA24, CDS1, PAPSS1, CPNE2, CDH11, TRAM1L1, MIR4451, BDH2, NLRC5, H2AZ1, DAPP1, DNAJB14, DDIT4L, LOC256880, LAMTOR3, ADH7, MTTP, C4orf17,
TRMT10A, CNOT1, NUP93, ADH1B, ZNF737, SIAH1, LOC100507577, ABCC11, GIMD1, ZGRF1, LARP1B, BLTP1, LOC645513, KLK2, SLC39A8, IBSP, DMP1, NUDT9, LPCAT2, SLC6A2, PKD2, HSP90AB3P, MYOZ2, HSD17B11, INTS12,
SEC24B, CBLN1, ANKRD26P1, C16orf78, PRDM8, CEP170P1, METTL14, ARLN, FABP2, SLC9B2, GPRIN3, TIGD2, DDX3Y, SPMIP8, MIR3684, METAP1, EIF4E, TACR3, SLC9B1, ADH1A, ADH5, ADH4, PCNAP1, PATL2, SPG11,
SHCBP1, ZNF503-AS1, WDFY3, LEF1, CDH8, ADAD1, CXXC4, ABCC12, HERC3, MEPE, SPARCL1, DSPP, MAD2L1, IRX6, PPM1K, HSD17B13, KLHL8, ITFG1, MCUB, FGF5, PCAT4, PRSS12, MANBA, COL25A1, CNGB1,
DKK2, RASGEF1B, BMP3, LINC00575, TMEM150C, ENOPH1, HNRNPDL, COQ2, HPSE, ZNF503-AS2, ZNF503, ADH6, MIR548AN, LONP2, CETP, SCLT1, RPL34-DT, ALPK1, LINC00922, CES1P2, SNCA-AS1, MMRN1, ETFA, TYRO3P, USP53,
MIR5705, GSTCD, ZNRF3, EGF, TNIP3, PRDM5, ANTXR2, PDE5A, NFKB1, B2M, PRKG2, LOC100506746, C4orf36, SLC10A6, MIR575, ABRAXAS1, GPAT3, HELQ, MRPS18C, PLAC8, CES5A, MACROD2-AS1, LOC100507053, EMCN, MIR548W,
PDHA2, TBCK, MMP2, PLLP, UBE2D3, THAP9, THAP9-AS1, SEC31A, COPS4, ADH1C, STPG2, ZNF826P, TAFA1, NDST4, CRNDE, IRX5, IRX3, SNCA, SDK1, ARHGEF38-IT1, BMPR1B, AKTIP, TET2, PPP3CA, LOC643802,
CYLD, MIR4450, SYNPO2, NDNF, SMARCAD1, BANK1, KIFC3, ATOH1, USH2A, RPGRIP1L, AFG2A, NOD2, SNX20, FAM13A, CNEP1R1, ADCY7, HEATR3, BRD7, SALL1, RAP1GDS1, BLK, LIN54, AFF1, TOX3, LINC00919,
CCSER1, HNRNPD, PDLIM5, ICA1, TENT4B, CASC16, LINC02911, SHROOM3, TRPC3, MIR3680-1, MIR3680-2, CES1, RBL2, NKD1, ZNF423, CHD9, ELOVL6, ARHGEF38, PPA2, HPGDS, PLCL1, TSPAN5, PWRN2, ANK2, SCD5,
FTO, PTPN13, MIR548G, DCT, QRFPR, CFAP299, SPACA5B, SPACA5, TGDS, SEC24D, RAP2A, MIR17HG, MIR18A, MIR19B1, MIR17, MIR19A, MIR20A, MIR92A1, IPO5, CAMK2D, SOX21, GPR180, GPC6-AS2

Gene set: HT115
Human colon carcinoma cell line. (BRENDA Tissue and Enzyme Source Ontology, BTO_0003460)
